Organism: Mus musculus
Source: miEAA, GO Annotations indirect mature

microRNAs (242):
mmu-let-7a-5p, mmu-let-7b-5p, mmu-let-7c-5p, mmu-let-7d-5p, mmu-let-7e-5p, mmu-let-7f-5p, mmu-let-7g-5p, mmu-let-7i-5p, mmu-miR-101a-3p, mmu-miR-101b-3p, mmu-miR-103-3p, mmu-miR-105, mmu-miR-107-3p, mmu-miR-10a-5p, mmu-miR-10b-5p, mmu-miR-1192, mmu-miR-1195, mmu-miR-1197-3p, mmu-miR-1198-5p, mmu-miR-1199-5p, mmu-miR-122-5p, mmu-miR-124-3p, mmu-miR-125b-2-3p, mmu-miR-125b-5p, mmu-miR-1264-3p,
mmu-miR-126a-5p, mmu-miR-129-5p, mmu-miR-132-3p, mmu-miR-133b-3p, mmu-miR-136-5p, mmu-miR-139-5p, mmu-miR-141-3p, mmu-miR-146a-5p, mmu-miR-149-5p, mmu-miR-150-5p, mmu-miR-155-5p, mmu-miR-15a-5p, mmu-miR-17-5p, mmu-miR-181a-5p, mmu-miR-1843b-5p, mmu-miR-185-5p, mmu-miR-186-5p, mmu-miR-1894-3p, mmu-miR-1896, mmu-miR-1902, mmu-miR-1906, mmu-miR-190a-5p, mmu-miR-1912-3p, mmu-miR-1931, mmu-miR-1933-3p,
mmu-miR-1952, mmu-miR-1961, mmu-miR-1964-5p, mmu-miR-199a-3p, mmu-miR-199b-3p, mmu-miR-19b-3p, mmu-miR-1a-3p, mmu-miR-1b-5p, mmu-miR-200a-3p, mmu-miR-202-3p, mmu-miR-204-5p, mmu-miR-205-5p, mmu-miR-206-3p, mmu-miR-211-5p, mmu-miR-212-5p, mmu-miR-2183, mmu-miR-21a-5p, mmu-miR-22-3p, mmu-miR-223-3p, mmu-miR-224-5p, mmu-miR-23a-3p, mmu-miR-23b-3p, mmu-miR-24-3p, mmu-miR-25-3p, mmu-miR-26a-5p,
mmu-miR-27a-5p, mmu-miR-28a-5p, mmu-miR-290a-5p, mmu-miR-291a-3p, mmu-miR-291a-5p, mmu-miR-291b-5p, mmu-miR-292a-5p, mmu-miR-294-3p, mmu-miR-295-3p, mmu-miR-297a-5p, mmu-miR-297b-3p, mmu-miR-297b-5p, mmu-miR-297c-5p, mmu-miR-298-5p, mmu-miR-29a-3p, mmu-miR-301b-3p, mmu-miR-302a-3p, mmu-miR-302b-3p, mmu-miR-302c-3p, mmu-miR-302d-3p, mmu-miR-3059-5p, mmu-miR-3063-3p, mmu-miR-3064-5p, mmu-miR-3065-5p, mmu-miR-3066-5p,
mmu-miR-3068-5p, mmu-miR-3069-5p, mmu-miR-3070-2-3p, mmu-miR-3070-3p, mmu-miR-3071-5p, mmu-miR-3074-2-3p, mmu-miR-3074-5p, mmu-miR-3082-5p, mmu-miR-3083-5p, mmu-miR-3085-3p, mmu-miR-3086-3p, mmu-miR-3087-3p, mmu-miR-3089-5p, mmu-miR-3092-3p, mmu-miR-3097-3p, mmu-miR-30e-5p, mmu-miR-3102-5p, mmu-miR-3106-5p, mmu-miR-3108-5p, mmu-miR-32-5p, mmu-miR-320-3p, mmu-miR-323-3p, mmu-miR-323-5p, mmu-miR-324-3p, mmu-miR-325-3p,
mmu-miR-329-3p, mmu-miR-335-3p, mmu-miR-338-3p, mmu-miR-339-5p, mmu-miR-340-5p, mmu-miR-342-3p, mmu-miR-344d-3p, mmu-miR-344e-3p, mmu-miR-3470a, mmu-miR-3470b, mmu-miR-3473a, mmu-miR-3473b, mmu-miR-3473c, mmu-miR-3473d, mmu-miR-3474, mmu-miR-34c-5p, mmu-miR-3572-3p, mmu-miR-362-3p, mmu-miR-362-5p, mmu-miR-363-3p, mmu-miR-367-3p, mmu-miR-370-3p, mmu-miR-375-3p, mmu-miR-377-3p, mmu-miR-378a-3p,
mmu-miR-380-5p, mmu-miR-382-5p, mmu-miR-383-5p, mmu-miR-3969, mmu-miR-3971, mmu-miR-410-3p, mmu-miR-421-3p, mmu-miR-425-5p, mmu-miR-432, mmu-miR-434-3p, mmu-miR-450b-5p, mmu-miR-451a, mmu-miR-452-3p, mmu-miR-455-5p, mmu-miR-465a-5p, mmu-miR-465b-5p, mmu-miR-465c-5p, mmu-miR-466a-3p, mmu-miR-466b-3p, mmu-miR-466c-3p, mmu-miR-466d-3p, mmu-miR-466d-5p, mmu-miR-466e-3p, mmu-miR-466f-3p, mmu-miR-466i-3p,
mmu-miR-466i-5p, mmu-miR-466k, mmu-miR-466l-3p, mmu-miR-466l-5p, mmu-miR-466m-3p, mmu-miR-466n-3p, mmu-miR-466o-3p, mmu-miR-466p-3p, mmu-miR-466q, mmu-miR-467g, mmu-miR-471-3p, mmu-miR-488-3p, mmu-miR-494-3p, mmu-miR-495-3p, mmu-miR-501-5p, mmu-miR-503-5p, mmu-miR-505-3p, mmu-miR-5101, mmu-miR-5107-5p, mmu-miR-511-3p, mmu-miR-5114, mmu-miR-5116, mmu-miR-5119, mmu-miR-5126, mmu-miR-5127,
mmu-miR-5134-5p, mmu-miR-5135, mmu-miR-532-3p, mmu-miR-539-5p, mmu-miR-541-5p, mmu-miR-543-3p, mmu-miR-546, mmu-miR-590-3p, mmu-miR-615-5p, mmu-miR-665-3p, mmu-miR-667-3p, mmu-miR-669b-5p, mmu-miR-669f-3p, mmu-miR-669m-3p, mmu-miR-669n, mmu-miR-672-5p, mmu-miR-674-5p, mmu-miR-675-3p, mmu-miR-679-3p, mmu-miR-694, mmu-miR-706, mmu-miR-709, mmu-miR-717, mmu-miR-741-3p, mmu-miR-743a-3p,
mmu-miR-743b-3p, mmu-miR-758-3p, mmu-miR-759, mmu-miR-7b-5p, mmu-miR-804, mmu-miR-871-5p, mmu-miR-875-3p, mmu-miR-876-5p, mmu-miR-878-3p, mmu-miR-882, mmu-miR-883a-3p, mmu-miR-883b-3p, mmu-miR-883b-5p, mmu-miR-9-5p, mmu-miR-92a-3p, mmu-miR-92b-3p, mmu-miR-98-5p

microRNA set: mRNA binding (GO:0003729)
